# PMC9162339-pgen.1010228.s005.xlsx-Mouse Liver CMAP Input-Down Regulated Genes

Organism: Homo sapiens
Source: Enrichr library Rummagene signatures
Set type: gene sets mined from supplementary tables of open-access papers
Resource: https://rummagene.com/

Labelled down (17):
ADGRF1 SLC22A25 NEB SLCO1A2 HSD3B2 SLC22A9 C4A OR5M3 C4B_2 LAMA3 NGLY1 C4B HSD3B1 ZFAND4 SLC22A10 FMN1 DSG1

Study: PMC9162339
